# larval fat cell

Organism: Drosophila melanogaster
Source: FlyBase phenotype annotations (phenotypic class, or the anatomical structure affected)

Fat cell that, during larval development, is flat, polygonal and tightly associated with other fat cells in the larval fat body (Nelliot et al., 2006). They accumulate nutrient reserves to act as a reservoir to support the animal through the non-feeding period of development (Aguila et al., 2007). Unlike the adult fat cells, they are endoreplicative (Musselman and Kuhnlein, 2018). After pupation, the larval fat cells adopt a more rounded shape and detach from each other in an anterior to posterior wave, leaving free-floating larval fat cells (Nelliot et al., 2006). The dissociated larval fat cells persist into the newly-eclosed adult to provide a food source (Aguila et al., 2007).

Genes whose perturbation gives this phenotype (10):
- osi (orsai): osi<100B> PMID:36266680
- Sgsf (Salivary gland-derived secreted factor): Sgsf<KO> PMID:35196492
- mTor (mechanistic Target of rapamycin): mTor<2L1> (somatic clone - Minute background, third instar larval stage) PMID:33683355; mTor<2L19> (somatic clone - Minute background, third instar larval stage) PMID:33683355; mTor<ΔP> (somatic clone - Minute background, third instar larval stage) PMID:33683355
- Pten (Phosphatase and tensin homolog): Pten<117> (somatic clone, third instar larval stage) PMID:33683355
- Axn (Axin): Axn<S044230> (somatic clone) PMID:28827348; Axn<127> PMID:28827348
- TORIP (Torsin interacting protein): TORIP<Δ11> PMID:34313336
- Saysd1 (SAYSVFN motif domain containing 1): Saysd1<ΔKRRK> PMID:36848233
- Nup35 (Nucleoporin 35kDa): Nup35<BG01311> PMID:34313336; Nup35<MB02683> PMID:34313336
- Torsin (torsin): Torsin<KO78> PMID:34313336
- scny (scrawny): scny<Δ43> PMID:32637412

Further genes annotated to more specific terms (5):
Atg14 Ctns for Rab3-GAP Recs1

Identifier: FBbt:00049950
Synonyms: larval adipose cell
Parent terms: is a fat cell
Child terms with annotated genes: larval fat cell of larval fat body (6)
